# NFKBIZ (NFKB inhibitor zeta) (part 1 of 2)

Organism: Homo sapiens
Source: TFLink, small- and large-scale evidence

Targets (6143):
STRIP2, RNF130, ZMAT1, MYO7A, SCARB1, PDE7A, SEMA3B, TRMT1, SYF2, SLC30A6, CEP78, MXRA8, DEF6, IL10RB, GOLPH3L, EEF1AKMT4-ECE2, PTGR3, ZNF546, HINT3, SH3BGR, SVOP, ADM, ENOX2, PTRH1, IDI1,
ASCC3, ITSN1, CAT, THAP12, SUGP2, RALGAPA1, RALBP1, AXIN2, USP54, CCDC82, CPE, IKZF3, EEF2KMT, SPMIP8, SF3A2, SRRM1, ZFP90, ST6GAL1, RNF19A, SH3YL1, POP4, PHLPP1, RRS1, TUBB2A, PLD3,
UHRF2, ENTPD6, SPOPL, COX10, EIF4ENIF1, KIF15, CD300LG, ENC1, ARIH2, GORASP1, ALAD, ATP5MF, RGS5, CHPF2, PIM3, NOB1, HMGN3, COPS7A, NELFE, LACTB, PHACTR4, DST, BTN3A2, DNAJC16, SSBP1,
KLHL21, MBOAT7, PLBD2, CADPS, TRIM52, DYNLRB1, MIX23, CAPN7, PM20D2, SHARPIN, NEUROD4, EP300, ARMC7, FOXA3, NET1, PIGL, C14orf119, SNX1, CPVL, ATP7A, CALM3, CASP10, TACO1, METTL6, LUC7L3,
FMNL2, PRKAB1, CHMP3, TOMM6, ANKRD50, STAG2, HSD17B11, TEX264, TMEM250, CCDC88C, PLEC, CCDC24, SEMA4F, BET1L, HOXC9, PIGU, PGBD4, MAEA, TRIM28, EMC2, DAB2IP, DGKQ, SSTR5, WDR6, ABCA4,
CPSF7, MAN2C1, HOXB8, ZMAT5, PRRT2, MGAT1, CDKAL1, ARFGEF2, RBMX, TTLL13, PRDX2, BICDL1, HAMP, OXLD1, MTMR12, GPR21, RECQL5, URGCP, CLOCK, AHSA2P, TATDN2, KIF6, PCDHB2, NUP50, YIF1B,
SNUPN, EIF2B4, MPV17, ZNF813, OSGIN1, PIGH, CLASRP, ENY2, OMG, THOC5, C1orf35, FBXO46, ABAT, CYP2R1, NSMF, ABCC11, THOC3, LRRC28, MAPK8IP2, HGD, FBXO36, MFAP3, TSC22D2, ENKUR, PCDH1,
ERLEC1, CDC20, DDX39B, SLC60A1, PIP5K1C, PINX1, DTD2, SH3BGRL2, TMTC3, BOLA1, SDC1, PDZD8, UBXN6, RPL18, SLC30A7, MAN1A2, BPNT1, SP140L, CDC14A, GAMT, MAFG, SGF29, CCT6A, CAB39, AAMP,
ZNF432, NUDT9, THEM4, TAF1, COG5, FBXW9, PLEKHG5, GDPGP1, LMCD1, GNA13, TGFBI, UBE2V2, RNF220, PRLHR, EPB41L4B, ZFPL1, METTL25B, PIGT, MAZ, NDUFS3, DPM3, CANX, RAD21L1, JMJD4, ZSWIM6,
TMEM170B, ALDH18A1, PYCARD, NAB2, PSMD9, BCL7B, PSME3, AKAP19, BRWD1, KYAT3, CD164, LPAR6, LTO1, TTC4, EDF1, ARID1A, TIA1, MUS81, HDLBP, TKT, FAAP100, GIT1, MIIP, TLCD1, SDF2L1,
PRPF19, HSCB, SENP7, PTPN12, MROH1, UBA2, LAP3, CDH2, ZNF319, EPHX1, DCTD, TRAPPC6A, WFS1, GLT8D1, ZDHHC24, UQCC2, TMEM11, STOX1, NOP2, SBNO2, AGA, DCUN1D2, NFE2L1, SMARCD2, LIM2,
LYPD5, ITGA6, HAGH, SNX7, ZDHHC1, ABCA3, CCNT2, NT5DC2, A1BG, TREX1, RWDD1, CUX1, ATOX1, LONRF3, MDH1, PMPCA, LONP2, DNM1, NCAPH2, MBOAT1, MND1, XPC, UBASH3B, SNRPA1, PEX13,
SEPHS1, METTL27, RCC1, CCDC170, GPR107, NR4A3, PANK1, TK2, ARPC4, LPCAT2, ZMAT3, BTBD19, CKAP5, CDC73, MPND, TRAPPC8, CALM2, SARNP, RUFY3, HJV, FASN, SEMA4C, CCDC117, RSPH14, ST6GALNAC6,
ZNF721, VTN, RNF6, KLC1, RNF216, A2M, MLF2, ZSCAN9, SCAND1, STIP1, CAMK2B, TUBB3, KYNU, IGF2BP3, NSA2, ADSL, PIGX, NSD3, NMD3, MMADHC, ANXA4, ABCD3, SCRIB, TBC1D9B, UTP25,
SH2D6, ERC1, LSR, H1-4, ZNF318, RBM39, PRMT6, PIWIL2, WNT2B, TBX3, B4GALT7, XPR1, BCOR, PPP1R21, TOMM34, REPIN1, INIP, AMMECR1L, MRPS10, SNRPC, PPP2R3B, TMEM42, NKIRAS1, AIRIM, FAM228B,
PHLPP2, ANO8, TFPI, YKT6, PHF20, ULK3, GPR137, PPP1R12C, SAFB, TRUB1, SPIDR, ATRN, COPE, FADD, PARK7, ICE1, NUP58, PEBP1, CISD2, MORN3, PTCH1, CHMP4B, LAMTOR2, CWC25, VPS33B,
BRF2, HAVCR1, MTG1, GINM1, CSRNP1, TSPAN10, SLC38A12, QPCTL, ACACA, C6orf47, ZC2HC1C, PRKCI, APLP2, FBXO11, TGM2, TAFA5, CTBP1, POLR3F, SH3GLB2, GPR108, PRRC1, CYGB, METAP1, TDRD7, FZD9,
FUZ, DLGAP5, C2CD2, STX16, EMG1, CTU1, LRPPRC, ZNF623, TP53INP2, AUNIP, CD68, WWOX, RAB22A, PYGL, POLR1D, LRRC47, ZNF500, GATAD2A, CANT1, RSRC1, ZNF621, MAP3K15, OTOP2, MAPK1IP1L, ZNF217,
AMACR, ARL13B, FASTKD1, MATN3, SERF2, MARCHF8, NSL1, ANKIB1, CNIH4, MAP3K14, CCDC12, GEN1, GSTO1, MAP2K2, ADGRA3, THAP10, NBPF9, TMEM43, DIPK2A, ZNF445, ZBTB45, HNRNPA3, GPN2, GLB1L, ZNF101,
EIF2A, TMEM169, MANBAL, GPR6, ZNF391, BOD1, MTTP, EXT1, TRIM74, UQCC4, DBT, FBXL17, UBB, NKX3-2, RNMT, CMTM8, CST9, ARMC5, KLLN, RPL39, GGH, ZSWIM7, XBP1, UBE2S, UTP14A,
DBNDD1, DDX59, ORMDL3, DMAP1, OAZ3, HSPA1A, ZNF416, KIF2A, SEC16A, DCAF12, DNA2, POM121, AGFG2, ARID1B, GPT2, SLC26A11, EXOC6B, SLC33A2, RABGEF1, ZCCHC2, C2CD5, DHCR7, DAPK2, PPM1B, MLH3,
HMGA2, AP2A2, RSRP1, CPEB3, NAE1, ZNF543, NPPB, ANO6, SLC34A1, ALDOC, ANKRD13D, PET117, AFG2A, PTEN, FBXO5, CAMK2N1, GABARAP, FBF1, LSM5, ZNF253, FADS1, EPM2AIP1, POC1A, PJVK, CLN5,
ZFYVE28, FAM135B, NUTF2, ARMC12, MRPS6, RPL38, P2RX6, WIZ, RXRB, PLEKHG4, POLR1G, APOH, BMPR1A, DCPH1, NREP, RLF, MEA1, RPL30, LRIG3, CLN3, DOCK6, DPF2, ATP5PO, PPCDC, MRPL14,
NUDT2, NRF1, FGFR4, RSAD2, PSENEN, DNAJB2, ARX, HIGD1A, FAM20A, MCEE, CYP4F12, UTP4, GVQW3, HEATR1, ST3GAL2, PDK4, IRAK1BP1, XTBD1, SP9, IKZF4, MMUT, APBA2, NOTUM, SMARCAD1, UFD1,
MED24, LTBP3, EIF3G, ASCC1, EXOSC9, DIABLO, RNF186, TXNDC5, TELO2, WDR74, CEP162, PELI1, FDXR, ZCCHC4, SELENOM, LGALS3BP, ARL14EP, CCNY, CCDC157, COX17, CDKN1B, AP2B1, CNIH2, ZNF583, TMEM98,
ANKRD65, SNRPG, ICA1L, NKD1, CACNG2, CNGA4, THAP1, MARK4, CDK8, BARHL1, ARPC5, LYRM2, ATP2A2, TDRD10, MRPL21, SMURF2, SZT2, AMER1, QRICH1, SPMIP6, CNOT7, C19orf12, NDC80, HYAL3, ANXA11,
RPAP3, EGR2, VPS37A, PRSS23, PFN4, CCDC69, MAP2K7, C8G, TIMM8A, CRAT, RASGRF1, GGPS1, TMEM70, ODC1, TMEM212, FARSA, TIMMDC1, METTL15, AP2M1, SH3RF2, ZNF875, PIP4K2B, EIF2AK4, PGRMC1, DUT,
WDR45B, PSMG3, TSPAN9, CENPW, ACTR5, GRAMD1A, COQ8B, AGPS, MSL1, ZNF596, DRAP1, SRSF3, RGL2, PIGP, GABRE, SYT14, PRPF31, TST, NBPF1, NFKBIE, RPS26, RAB18, KNSTRN, MPRIP, RAP2B,
C1orf198, RIPOR1, TRIM65, RRP36, RBSN, ELOA, GPI, SNX2, BOLA3, MRPL34, CASP8, ZNF74, DECR2, B3GNT2, CEP131, PON3, RPS11, TMEM161B, RNASEH2B, DCUN1D3, BCL6B, TTI1, LARP1, TAF2, SCAMP5,
POLR2J, MAP2K3, HLCS, MAPK13, LOX, SIPA1L3, LRRCC1, FNBP1L, ATP6V1A, CD19, BUD31, SCRN2, AKT2, TUBA4A, CNDP2, NCDN, PHB2, MOB1B, GAB1, WDR73, CPD, GFI1B, SLC39A1, WDR38, SETD9,
ZNF296, ZNF707, MARVELD2, MAPRE2, SYNJ2BP, COMMD4, TMEM259, POLR3K, ACAP3, TRAPPC9, CRYM, MKRN1, IFNGR1, MGAT4A, ATP6V0E2, TSKU, GTPBP10, NEMF, LAMTOR1, ZNF281, DIP2C-AS1, UGT2B10, ATXN2L, RAB12, SH3GL1,
ERLIN2, CDH15, CCNJL, DUSP9, ZNF548, MAP2, YBX3, BLOC1S5, IVD, CD276, TLCD3B, MFAP1, NLRX1, CCT2, TFF1, INO80C, EPHA2, ANKRD63, RRP1B, CDC42SE1, MTSS2, EIF4G1, SMAD4, PEG10, ELOVL1,
TMEM62, MEIS2, ANKRD37, ACOT1, MBD1, DCTN2, TBX6, MATR3, PHF7, RFFL, MRTFA, MTHFD1L, RSBN1L, TIAL1, PPP1R15A, PIGC, POLR3D, POLE2, DEK, CLPTM1, AKIRIN1, VPS72, TENT4B, PSME4, TM7SF2,
PAK4, PRUNE2, UBR1, METAP1D, TMEM128, HEG1, PRKCZ, CRKL, NDUFAF1, DAZAP1, AKAIN1, ADH6, FBXO24, KRTAP5-7, DTD1, ZNF426, METTL4, FIGNL1, TEX10, PGF, CATSPERG, CSKMT, CDK16, ZNF260, USP22,
ATN1, ZNF76, SDAD1, UXS1, C9orf43, ARF6, GDF15, MED16, VPS33A, RMND1, NKIRAS2, NHLRC1, TTR, KCNK5, KCNH1, MID1IP1, BOD1L1, SMCHD1, TARDBP, ARFIP1, TMEM63B, TMEM14C, DCAKD, RPL11, GSKIP,
PCLAF, CDIPT, FAM3B, PTK7, NECAP1, TRIP12, PDP1, HOXC6, PKLR, SLC25A24, FBLN1, OSBPL8, TIPRL, IFFO2, RPS27A, ASB8, CLK4, GOSR1, POLR3B, VMP1, MARK2, DHCR24, WASHC2C, IFT46, LCA5L,
KCNAB2, SRCIN1, UNC93B1, HASPIN, ATP5MF-PTCD1, SPECC1L, HPS6, DYNC1H1, RBIS, TMBIM6, PCNT, ALDH16A1, BTG1, BCO2, HECTD4, CEBPA, RFLNA, DESI1, PLCH1, SIMC1, KIAA2013, DDX5, DNAL1, ACSF2, NMB,
GGCT, C21orf58, PLCB1, ZNF250, PFKFB4, PLEKHG2, MICAL3, ANKEF1, UCHL3, HHEX, RPL37A, HIRA, PPP2R3C, AKAP1, DIS3, SLC25A40, UBE2D4, BACH1, ATF7IP2, MAN1A1, RIMKLA, ONECUT2, TRPV2, MTF2, RAPGEFL1,
MUL1, RPS27, ZSWIM1, CRHR1, HNRNPA0, SOS1, CCNT1, SOX7, PLPPR1, TRIM44, P4HA2, DEPP1, ADGRG3, U2AF2, DYNLT4, NUP93, ZNF496, TJP3, RANBP2, TCTA, MYO1A, RIC1, UIMC1, DDX60L, PROX1,
FAM107B, KRIT1, OFD1, SNU13, TMCO2, VPS9D1, RAD17, TMA7, CLSPN, IPO4, DNAI1, TNFSF9, AZI2, FRA10AC1, RETREG3, MIS18BP1, RRP7A, KIAA0319L, PRRT1B, RUNDC3A, ZNF200, IFITM2, TOX4, MTFR1L, MAPKAPK5,
SLC27A5, ZNF530, SUN2, PLSCR1, GOLGB1, TARS2, SLC18B1, NDFIP2, CDIN1, UFC1, BAZ2A, SCRT1, GRB2, LSG1, FPGS, EXOC2, TMEM35B, TDRD3, MTMR9, AP5M1, MAB21L3, AKAP7, LAMB2, RPS3, THEM6,
RND1, LARP4, CLIC3, ZNF658, RAB8B, C14orf93, CFAP97, C7orf25, GOPC, NDUFV1, HECTD1, POLR2C, AGBL5, SP3, SHOC2, TUBD1, EIF3M, NCSTN, TRIM50, ANKRD28, NFIL3, NEURL2, LDLR, UBE2L3, ZNHIT1,
ISM1, TCP1, MT2A, AKTIP, CREBL2, ANAPC7, SAMD11, NFS1, ZNF844, NME2, CUL3, LYN, SINHCAF, EPRS1, SURF4, TMEM69, FRMD6, MAPKBP1, TM4SF1, TRIM41, EMC1, IER3IP1, CNOT9, E4F1, CCDC13,
SUMF1, QKI, NR1H3, WTIP, PDF, HOMER2, LRP1, DNAH11, NUDT17, BAG4, TBC1D13, GOT1, POMT1, SMNDC1, POLG, ABHD16A, QTGAL, MTX2, ACE2, POU3F1, APOL2, NDEL1, CDC42, ERI3, RBM34,
TARBP2, BCL2L2, THAP2, NOL7, IFT88, SOX6, ZBTB7B, CAMTA2, SMAD5, DCXR, TEDC1, FBXO31, ITGB3BP, IDUA, B4GALT5, SLC35D1, NFKBIZ, ZNF708, SLC38A2, ZNF212, LRRC4C, BLMH, RNF169, TNRC18, SLC25A38,
SYNGAP1, RAB11A, ADNP, LARP4B, YAF2, CUL7, HMX2, MTREX, XRN1, TMEM18, PPM1E, SS18L2, TLNRD1, RTN3, CC2D1B, ATP1B1, MYADM, SFSWAP, ARG2, NR2C2, PDGFB, ZNF581, LBX2, RAD23A, HMGA1,
ERP44, FASTK, CYTH1, SOD2, PIP4P1, CSAD, TACC3, KRT18, ASB3, TADA3, JMJD7, TAF3, TMEM123, LRRC9, SPTLC1, TMEM184A, KIAA0825, CSNK1G3, NUFIP2, LYSMD4, PRR3, PDE4D, BANP, HSPA6, PLG,
TSHR, C15orf40, GPATCH8, ANKRD34A, ZNF641, PRP4K, RBL2, UQCC3, POC1B, RGS3, TUT7, TRAF7, MEF2D, IGHMBP2, KLHL18, JRKL, RPRD1B, IL6, PARP16, ATF5, RAMP1, CPED1, HS3ST2, TUFM, PRDX6,
OLFM1, ACADM, MBNL2, CYP19A1, EEF1E1, ACSL5, DCLRE1B, CYREN, PPARGC1B, MYO1E, PRPF18, SNX5, RASGRP2, SDK1, TMEM192, SBDS, STAB1, EXOSC3, PDXDC1, EEF1AKMT1, LGALS8, ZNF331, TOB1, TSR3, PGAP1,
EFNB1, PLEKHJ1, NOLC1, LFNG, GALK2, LITAF, NQO1, UBE2Z, NUCKS1, ATOSB, YIPF2, KANSL1, ARSF, PINK1, USH1G, PLPP6, GPRC5C, RGN, SMIM26, LYZ, ZNF398, ICAM3, CYB561D1, COG4, MRM3,
NARS1, D2HGDH, CD59, PUS3, EBNA1BP2, EFR3A, CNTLN, TSNAX, NCKAP5L, RAB11FIP4, KBTBD4, NF1, PNPO, PSME2, RAD51B, NLK, TMEM79, ABHD10, CLASP1, DENND3, USP4, PLEKHA7, C8orf33, TIMM23, EFCAB7,
CCN2, ZDHHC5, CLPB, PSMD3, MIA2, PLK1, ABT1, CPQ, HDAC4, CLUH, ELOVL6, FMNL1, CUL5, LEAP2, NUDT1, ENTR1, JADE1, SPHK1, STAG1, P4HB, QARS1, DEDD2, HCFC1, PRMT3, C17orf75,
DR1, MAD2L1BP, PARD6B, PPP2R5A, ASXL2, ASL, DNAH7, SNRPD1, ARHGAP4, RMI1, MRPS27, HOOK2, FAM135A, MRPL3, CCDC106, SAT1, ENTPD8, PCSK1, DBR1, TSC1, SWSAP1, PCDHB9, UAP1, SOCS5, METTL2A,
TICAM2, UQCRQ, ADPGK, HLA-A, FANCM, WDPCP, SEPTIN1, KLHL24, CERS5, PTPRA, CYP4V2, MORC2, IFI35, EBF4, ZNF3, FTO, EIF3E, FN3K, PPP1R10, RC3H1, NOL3, ZNF30, FAM13A, STK16, ZNF174,
PPFIBP2, PGRMC2, PTBP1, GATM, BAG6, SMAD1, DDX19B, SMC3, TTC3, RFC2, SHMT1, MPHOSPH6, MRPL30, THG1L, CASP7, CLDN14, PIM1, PLRG1, MAN2B2, PPP4C, DRAM1, PIKFYVE, RORA, DUSP14, CDC34,
SLC33A1, NUDT4, ZNF644, DENND4C, TRPM4, MTHFD2, TTBK1, ARHGEF10L, ZNF23, FAM13B, MPV17L2, MAP3K11, TCP11L2, TFPT, IFNAR2, COPS5, KIF1B, RARS1, MYBPC1, STYXL1, GNPNAT1, DCUN1D4, HMGN2, ALDH6A1, HAUS6,
LMF2, ADPRM, ACYP2, RCAN1, GCDH, FBRS, ACSM3, RTF1, PKP4, GHRHR, TTC21A, PKP3, HLA-DMA, CCAR1, NASP, F11, SH2D5, SLC19A1, SLC15A4, GOT2, ZNF33A, HES1, ATR, CARNMT1, CYB5R4,
FAM114A2, CCNB3, MRPL44, LDAH, KATNB1, RBM45, DKC1, TM9SF4, HSPA1L, TDG, MYCBP2, BCDIN3D, FLOT1, RPL22, SEC31A, COMMD5, RSU1, PDK1, PSMB10, SLC27A2, PA2G4, CHEK2, TEFM, RESP18, TOP1,
USP49, TM2D2, UBE2E3, SYNCRIP, GLB1, FAAH2, DYRK4, ASB6, PAFAH1B2, ABHD12, ACTN4, ATP2B4, MAP2K4, RINT1, ZNF790, UAP1L1, PLIN2, RNF139, ULK4, BECN1, DONSON, VWC2L, ADGRF3, SUPV3L1, ZBED3,
SAR1A, NEDD4, DDI2, KAT14, ZNRF2, CHMP6, LRP2BP, CCDC28A, HTR1A, STAT5B, PARP3, SKA1, NUP153, RTKN, ARF5, GPX2, NDUFC2, STXBP1, KBTBD2, SHC2, ARFRP1, MFSD11, USP32, LCOR, ISL2,
TNRC6B, ARHGEF28, UGT2A3, ZNF431, FAAP20, RNF138, GAS2L1, U2SURP, HAL, PRC1, ANO10, MYLIP, RPL13, BAP1, PAXBP1, TBC1D15, LGMN, ACYP1, OSCP1, FLT3LG, APOLD1, NODAL, MRPL48, VGF, LCMT1,
NACA, DAZAP2, ZNHIT3, F2, MYO19, RPS7, GATD3B, ACTR3C, SLC9D1, MBD3, ACP3, PPP1CC, ACSL6, CACNA2D4, EXOSC1, TRNP1, RAB30, NACC2, SEMA3D, UBXN1, ARHGEF1, NOP53, EIF3H, LMNTD2, SDHC,
FBL, SERPINB9, G3BP2, SNRPB, ATAD3B, NR2C1, EP400, MRPL39, ACOT7, SLC24A1, PTPN18, LIMD1, FADS2, SELENOI, NDUFA3, CAMTA1, RAB5IF, LGALSL, BCORL1, EDARADD, SCNN1A, ALG1L1P, SLC25A12, ST13, STX10,
ATP5ME, FKBP2, CCNL2, PDLIM1, SAE1, CHP1, C4orf33, HDDC3, PCOLCE, CDK5, RAB31, RICTOR, SUMO3, QTMAN, CWF19L2, ZNF816, EIF1, SYNRG, VHL, C19orf47, LRG1, OAT, PPP1R14B, EAPP, SAXO5,
ITGA1, DNTTIP1, ANP32E, HNRNPK, BIRC7, S100A11, RPLP0, SSH2, ZC3HC1, KLHL36, ARF1, GOLPH3, FBXL15, PPP4R2, CMC2, PHB1, TPRA1, COPS6, FBXO15, GLIPR1L1, KDM1A, NFKBIA, ELAVL1, DBF4, CEBPG,
MED9, CLK2, PLCD3, TSSK6, TAF10, SMURF1, RPS23, UBE2D3, CLDN1, HNMT, CHURC1-FNTB, CDK11A, DPEP1, INTS9, PJA2, MISO1, TMEM167B, ZNF341, EXD3, BFAR, MR1, SYMPK, AP4B1, SLC39A9, ARAP1,
VEGFA, PABPC1L, IFRD1, CHURC1, MFAP3L, LDB1, IRF2BP1, NDUFAF5, TIPARP, CCDC107, ABCC4, FGA, COMMD1, TATDN3, ANKHD1-EIF4EBP3, SEC24C, NDUFA11, EZH1, ZNF580, FRAS1, IMMP1L, DNAJB11, SNRPF, DCUN1D5, ZNF561,
KDM3B, LRRC56, SLC35A3, ARPP19, TMEM203, PPIL4, B4GALT4, CDK12, ARID4B, NHLRC3, SRGAP3, ATG5, SNRPD3, KHNYN, TTC19, EPAS1, NOXO1, EML4, MED10, NR2F6, ITGB4, TTC8, RRN3, PACSIN2, IL4R,
TAOK3, TMT1B, C3orf38, CHD3, PRMT2, TMED7, ANKHD1, CXXC5, ATP23, NUDT18, H3C1, GNL1, FBXO25, XYLB, ADHFE1, TCFL5, KLHDC10, MNT, LRRC71, NKAIN1, CARD14, DLST, GNA12, GLE1, NEK3,
SPON2, JUP, ISG20L2, SCNM1, RPS6KB1, RHOB, CTDSP1, OSBPL6, RAB11FIP2, LYSMD1, OTUD1, ZFP62, LAMC1, RNASEH2C, RIIAD1, MPST, MEST, CLNS1A, MRPS14, IL17RD, ELOVL3, CENPN, CBLN3, RNASE11, BMPR2,
PSMG4, TNKS2, RARS2, PIAS4, NPM1, PREX1, ATP6V1B2, LRRC17, CENPQ, POU2AF1, BMS1, TSEN2, FIGN, PAPOLA, USP45, SEC13, EID2B, PSORS1C1, INTS12, CTXN2, TOM1L2, PEAK3, SNRPD2, RRP9, WDR47,
LONRF1, CLRN2, NOMO2, SLC35E3, NBR1, MPHOSPH8, ZDHHC7, DOLPP1, NCOA4, KDSR, ETV3, TULP3, GEMIN7, TTC39C, HRH3, EFEMP2, CHD2, KANK2, C11orf71, MED27, RPP21, SNAPC5, CARMIL2, MOSMO, PDIA3,
SMG7, RAN, FAM43B, ELL3, MRGBP, H6PD, DLX4, PSEN1, VARS2, EDEM1, ZNF304, PPIG, CLGN, GOLGA8A, PYCR2, PCTP, CDK6, SLC5A9, TYW1B, LAPTM4A, NSG2, PRIM1, DHRS4L2, UBE2Q1, PAK1IP1,
SUN1, SARAF, HSPA1B, TMED8, NME7, LPIN1, EIF3L, KAT7, KRT8, DHX38, EMC4, TPRKB, LYPLA1, NLE1, CLHC1, DHX16, HMMR, NUB1, RBM47, ZNF410, ACAA1, CYP17A1, FABP1, STPG2, FOSL1,
POLD4, IFNAR1, RGS14, ZSCAN30, PRRC2C, HGSNAT, SGSM2, CFAP299, NKTR, NKAP, CSTF2, PDPR, INPP4A, FIRRM, ANKRD54, NAA30, RTL10, SLC9A1, SLC38A4, ZC3H10, NR2F2, SOCS7, TBCB, SLC17A9, SEZ6,
ABHD5, ENOPH1, TCAF2C, PEDS1, TASOR, HOXD1, TJP1, POM121L2, RPL31, MFNG, TTPAL, CIBAR1, PPP5C, RORC, TXNL4A, POLR3GL, SLC6A12, TPMT, NFATC2IP, PCID2, ARCN1, BSG, ITGAE, THAP7, EPO,
TCEA2, FAM8A1, PPCS, EPS8, NDUFAF7, TCF25, ASH1L, LAMP1, ZNF321P, HUWE1, MAST1, OTX1, PEX11A, NOL11, ARMC9, FBLL1, C8orf44, KLF13, PGC, FNDC3A, TBKBP1, ZNF781, SEC61G, RNF31, CHST15,
CAMLG, PRKCQ, NAA35, EEPD1, PGM2L1, ASMTL, HK1, KHDRBS3, IFIH1, FARS2, BCKDHB, DTNB, PKM, ZC3H15, SATB2, MRPL27, UBE2A, CCL15-CCL14, ATP6V1G2, UMPS, NRXN2, MON1B, ZNF283, EEF1AKMT4, DCP1A,
PRSS48, C2orf42, VPS36, UBAP1, GLI4, ANKRD1, MAF1, OCEL1, ZNF227, ZNF19, PAH, SEC22C, ISM2, COX18, RIPK1, FSAF1, TINAGL1, DDX3X, ACAT2, LRRC36, PPP2CA, MAPK14, YIF1A, CDKL1, FNIP2,
SLC25A32, CDK19, SYDE2, RAB17, GOLGA1, DCTN1, HSPA4L, GLS2, BLOC1S1, SAFB2, RCOR2, IGDCC3, TVP23C, PHIP, SNRPE, PPHLN1, MRPS2, H2BC3, HDAC2, AJUBA, RAB3IP, CFL2, CCDC183, PRKAB2, PUS10,
ERCC3, KCTD11, NOXA1, ERG28, VPS51, ZNF251, KRABD2, RALB, STAU1, UNC119, AARSD1, TBK1, PIK3R1, CYP2E1, ELK4, PAM16, GTF3C5, RPS20, NCR3LG1, CCNG2, HNRNPLL, SRP14, ZNF280D, UNC79, ZNF24,
PHF13, ZNF148, PIM2, IFT80, CTH, ZNF552, ADRA1D, ALG10B, TGFBR2, DNAJC2, NFIA, TIFA, ZZEF1, MRPS23, RPS18, WDR36, LPCAT1, SPPL2A, ZNF254, TP53BP1, TBC1D8, SEMA6C, MET, MRPS5, DYNLT2,
POLDIP3, ADCY7, ESCO1, UPP2, ARHGEF26, DBF4B, PIP5K1B, ZBTB38, RAB35, RELCH, RNF103, ADAM28, GRIA2, C10orf143, PRPF6, RPL6, GATB, RNF207, TNRC6C, EME1, TRIP13, YTHDF1, NCBP2, IKBKB, ZDHHC18,
TAFA2, TSPAN8, CHLSN, LIN7C, AHI1, SNRPB2, CNN3, CCT4, SLC41A3, CCDC6, USP19, MRPL1, SSR1, SRP68, ECHDC2, AP4M1, SKIL, BRPF3, RABGGTA, IPO11, CYP2W1, SNX8, TMEM101, DNAAF1, SULT2A1,
LEMD3, TSPAN3, B4GAT1, WASHC2A, MEX3D, DAP3, FILIP1L, CHFR, SRRT, TTYH2, KCTD5, LGR4, SLC38A6, RALGPS2, SLBP, SDHAF2, AKR1C4, WDR93, HINFP, C17orf67, MADCAM1, NPC1L1, EIF5A, MLH1, RPF2,
CPT2, PNPT1, ZNF709, ZNF165, HSPA4, SLC39A14, PUM3, RRM1, TPM1, GINS2, NOP56, ALG3, SH3BGRL3, RGMB, GPS2, HPX, NDUFAF6, RSL24D1, NUDT16, TOP3B, CYP7A1, AKAP8L, PLA2G4D, POLD3, CETN3,
UBE3D, SFT2D3, PCED1A, ZBTB4, ELL2, CNNM2, PSMB3, TBC1D14, TDP1, MXRA7, ATE1, ANKRD11, DYNLT2B, AKAP10, MAP1LC3B, WHAMM, OTUD7B, UBE2B, PPFIA3, AP4E1, RAD51, ARHGAP24, MARK3, FST, RGPD8,
KIFBP, IER5, OTUD4, PPP3R1, REV1, TRMT61B, HPD, OPRM1, MRPL46, CNOT11, ASNSD1, PHLDA1, SLC39A11, WDCP, DLGAP4, RAP1GDS1, ZNF26, TFIP11, MASP1, AFF4, NECAB3, TMPRSS9, SPG11, GFOD2, ZNF235,
TPD52L1, NELFA, RPS6, RPS9, ENKD1, TUBB, GINS1, CDH23, ITPKC, LCORL, PHF10, SCAMP4, ZNF461, ANXA2R, ILF2, KPNA7, TJAP1, SYN3, SMIM19, PALB2, RAB11FIP5, BRMS1, DERPC, NOTCH2NLA, SLC22A11,
CSF3, SHB, BEST1, SETD5, GPHRA, ACTN3, STPG1, API5, DCP1B, CARHSP1, YY1AP1, TBL1X, DMGDH, PAICS, TXNL4B, ISLR2, TTC9C, CNOT2, USP21, PRSS27, ZNF143, C1orf105, CCDC85A, SIL1, CIZ1,
SRP72, MLXIPL, HSP90AA1, FAF1, FAM168A, PSD, TSNARE1, INTS10, ASB1, GPD1, HAAO, HELZ2, LTBP4, SERTAD2, WDR19, TAF8, HK2, USP12, NSMCE4A, ASIC3, TPRN, RABEP1, DNAJC10, REXO4, MBNL1,
SCAF4, RAF1, ATG16L1, ZNRF3, FBXO21, TSPAN1, GALE, ECD, TEF, RAB5B, BBOX1, SAP30, THOC1, CTNS, TBXAS1, RELA, ABCB7, USP7, SCFD1, CDCA5, MEF2A, CALM1, DIXDC1, RBMXL1, MRM1,
EIF3J, ZBED11, ARPC2, AZIN1, MRPL35, MAG, SDF2, TMC7, GOLM2, XPO1, RAB2B, FCF1, IRS1, BHLHA15, CCL15, SIRT6, HERPUD1, HROB, GRB7, PALS1, ZBTB10, NKX3-1, PLCD1, TMEM198, GGT7,
HNRNPL, EIF2B3, PRKD3, SCG2, ACVR1, CTDSP2, YLPM1, FAM43A, PPP3CB, PPIL6, PDK2, PPP5D1P, MRM2, SGTA, ZNF846, SH3GLB1, KGD4, CTDNEP1, UQCRC2, NEU4, ATMIN, BBS1, SLC7A2, ARL17A, TTI2,
ASB7, TMEM214, PSMA2, CASKIN2, GHITM, ZNF444, PDXP, BMI1, HNF1A, TAF9B, MCFD2, KCTD14, SYNJ1, GTF2E1, TMEM74B, SHISA5, TRAF3IP3, MAPK11, ATXN7L3, ZBTB17, LZTS2, RARG, SLC25A25, MORN1, MGME1,
RABGGTB, DECR1, AQP11, FLII, GSTCD, ANKMY2, PDCL3, OVCA2, PSMF1, TLE1, BAMBI, ANO7, RPL13A, LPCAT3, PPAN, SIRT1, FYCO1, LCP2, ANKRD13A, ZFP14, SIRAL2, KLB, CEP350, USP30, SFR1,
DUS2, EFL1, SEC22B, PCDHGB1, IPO5, LANCL2, CCDC174, CTPS2, SNURF, HIF1A, BLOC1S3, DKKL1, EEF2K, ACLY, CAPRIN2, CINP, TOR1A, SCP2, PCMTD1, IFT20, ANAPC1, MOSPD3, POMZP3, LYPLAL1, NSMCE3,
COMMD7, MATN1, CNEP1R1, PYCR1, ALDH4A1, MTA3, C1orf174, FKSG59, ID1, BHMT2, RPL22L1, CFAP53, MICB, OSBPL7, ATF6, CCNDBP1, GRM2, C3orf80, ARRDC2, LRRC57, MFF, SLC39A10, DCAF16, RNF13, BCL6,
SPEF1, SRD5A3, DENND4B, SFPQ, ARSK, RWDD2A, TNIP2, LLGL2, COQ2, OXR1, MIGA2, ANG, RPE, SPIN2B, INTS11, PLPBP, TPM3, ITM2C, LHFPL5, TBC1D10A, AASDH, MZF1, DOK6, SUMF2, ZNF609,
COPA, SLC29A2, LYPLA2, ZNF823, RMDN2, METTL23, PRODH2, GCLC, LRCH3, NFIX, METTL18, RB1CC1, RBFA, ACAT1, RNF141, NOP58, SNRNP40, LRRC27, PSCA, LYRM4, CBFB, PIK3IP1, RPS6KA4, PSMD11, IP6K1,
NRP1, GMDS, PAFAH2, IFRD2, CSPP1, GPR35, PHF21A, HSPB1, STRBP, EEF1A1, THUMPD3, MACROH2A2, DNAJC3, DISC1, NABP1, GLS, LTN1, DIS3L2, UGT2B4, LURAP1L, GNE, MRPS35, PRKAA1, PTBP2, CCNB1IP1,
STX6, ARL5A, SMC4, FTL, PEX10, NOP16, SLC39A5, SERPINA5, CBX4, NDUFV2, ACSS2, ICAM1, CUL1, POLI, METAP2, SARDH, SNX16, ILK, AIDA, H2AC4, TEAD1, POLD2, RALY, RNF115, MSI2,
PIN1, UQCRC1, YWHAG, RBM27, AGO2, KCTD19, SKIDA1, MAP3K12, BORCS7, ABCB9, EHD1, MYO9B, NEK9, ZNF891, SMPDL3A, STMP1, SREBF1, SETD2, MTAP, CKS1B, SPR, SCLY, CRCP, NAA80, UTRN,
GORASP2, ETV4, EIF3B, PIAS3, GRINA, LSM1, SLC2A8, LDLRAD4, NUP107, GLRA1, TATDN1, PTTG1IP, DNAAF4, BKGD, AQP6, PIK3CB, ZNF556, PEX3, CHPT1, SHLD2, ADH4, PSMD8, MCC, POLR1H, FGF9,
PPIA, ATP5F1B, ATP1A1, USP42, STARD9, FZD4, ZNF593, MOGAT3, ZNF182, USHBP1, DSN1, ZNF512B, RNF227, SUPT3H, PPARG, AFG1L, STKLD1, ANAPC10, ZNF589, HOXA4, OSMR, GPC6, UGCG, ETFBKMT, DPY19L1,
GTF2H5, TXNIP, NPHP1, ETHE1, TAOK1, VTI1B, IQGAP1, AREL1, ECI1, CYB561A3, CEBPD, MTHFD2L, PDLIM5, RNASE4, RPL10, LIMS1, ADAT1, STAT1, ZNF701, ZNF286A, NPTX1, SLC23A2, CD63, HNF4G, PHYH,
CDKN2AIP, UNC45A, TOLLIP, TSTD2, DHX33, ELF3, BUB1B, HDAC1, SAXO6, JUN, HIBCH, GRSF1, LRIG1, PRDM10, TOR1B, TMEM14A, FUBP3, SAC3D1, HM13, RBFOX2, PIGV, ARMC6, EPHB3, SLC51A, CGRRF1,
WFDC3, SGCE, PROSER2, C6orf52, DENND5A, HSPE1-MOB4, CEP104, PCMTD2, CHCHD7, NUP98, DPY19L4, SOCS1, ARHGAP21, CTSH, SAMD4A, DNAJB12, TSFM, STMN3, NARS2, FKBP15, ZBTB22, ARMC1, SOCS2, MARCHF3, FOXJ3,
SYVN1, LARS2, STARD4, LRRC8D, BANF1, HPCAL1, SREK1IP1, C2orf78, CD274, MAPK6, AKR1B1, KDM4D, IMPDH2, CPNE8, PKIG, AK2, CCZ1B, BSCL2, BATF2, HERC3, NOD1, GNAS, RDH11, SLC38A11, LTB4R2,
DDX3Y, POLE4, EPB41L2, PFDN6, SIPA1L1, HAX1, CACFD1, PGM3, PNKD, NUDT8, XPOT, KCTD21, LRRC37A3, ACTR6, DDIT4, SQSTM1, DENR, ITGB1, MCRIP2, DCBLD1, SLC25A13, EMC8, PSMB8, ZNF749, SMCR8,
ZNF43, DEMA1, ADD3, VPS29, TBL3, GNB1L, MAP3K3, TAF6, TMEM50B, STK10, ZNF649, SYT8, ZNF563, TICRR, MIF4GD, TSLIG3B, SMPD4, JTB, TCERG1, TMEM115, ZBED8L, PCM1, THUMPD1, HTT, MAP3K7,
DRD3, PGBD1, ZNF611, SRP19, ISG15, GK5, TNS1, NUF2, H2AZ1, HAUS5, E2F6, SF3B6, IRF1, ZNF638, FBXO9, FOXD4L4, DDC, ARHGEF2, HCFC2, JUNB, EFCAB11, SRSF6, DDX49, WDR83, ABCD4,
CDH1, SNRPA, SCAMP1, RAB40C, GALK1, SS18L1, ALCAM, RNF2, PLCXD2, RIC8B, ALDH5A1, FTCDNL1, CTSC, TRIM31, SGPL1, NAT8, S100PBP, TUBGCP6, STK32C, ZNG1C, LARGE2, CIMIP2C, NAA50, SYT4, ESPNL,
PIPOX, ARHGAP12, PDE6D, CCDC51, KCNIP2, CXXC1, ACTMAP, NCOA2, STX18, PPP6R1, RPN1, ANKRD36C, RANGAP1, GSX1, VRTN, CCNB1, AURKAIP1, SACM1L, AIG1, TCAIM, KIFC1, RBBP8, KLHL32, SLC4A2, UBXN11,
TM4SF5, TOPORS, ADAM29, MAP3K6, VNN3P, KDM6B, CORO2A, CRYBG3, PDIA5, TICAM1, SLC38A7, TMEM41A, TBCK, MAFF, DLC1, VSIG10, CAD, C3, SRFBP1, HSF2BP, H2AX, IK, USP10, SLC35E1, GLO1,
SNX25, PER1, AGT, COPG1, KRT7, ARID3A, TEAD2, PPP1R37, FEM1B, ARHGEF40, PTGR1, ABRAXAS2, MRPL24, AP1M1, MOK, TRMT11, DOC2B, POLR3G, EDRF1, DEPDC7, FRMD5, CCNP, TRIM24, WDR33, CDKN2C,
TCF7L2, SNTG1, YWHAZ, NID1, RNF43, PTDSS2, CWF19L1, ZSCAN20, L2HGDH, GEMIN4, CPLX3, THADA, CREB3L3, LTBR, NPHP3, SLC38A9, PCSK9, FUS, SPAG4, PDCD2L, SLC44A4, TAF1D, HNRNPC, MEX3C, ALKBH2,
BCL2L11, PTP4A2, GLOD4, FPR1, RASL10B, NAGK, RALGAPA2, MED8, TRIM47, PPM1H, XRCC4, AFAP1L1, NUS1, PC, RCOR1, PLEKHM3, FNTB, MRPL43, RBM14, ZNF48, IFNLR1, GID4, PPM1M, SNRNP25, CLDN16,
OSER1, SUFU, AKAP17A, PCK1, SLC16A5, IGDCC4, TTC23, BRD10, ERF, COG2, KIRREL3, KHDC4, UTS2B, USP37, ZNF773, AGK, HACD2, CCDC43, MAGOHB, VPS13C, BLOC1S5-TXNDC5, MCOLN1, ELP5, CFLAR, H2AC14,
ELP4, PIGG, POC1B-GALNT4, SMOC1, PIP5KL1, TRIM69, RALGAPB, FAM162A, MIDEAS, CADPS2, KRTAP10-6, SMLR1, C15orf61, C18orf21, IGFALS, MTERF4, PLXNB1, TRMU, LRCH4, PTPRS, MYG1, SLC36A1, KANSL2, SNX17, SLC7A6,
SLC2A9, SHBG, TAFA4, FAM20C, SERPINA12, PCBP2, ESF1, G3BP1, GPRC5B, SRSF1, KLHDC1, IMPG1, PPP1R7, MCAT, TACC2, CABIN1, ACTR10, CD8A, P2RX4, FUT5, TMEM82, ABI2, VMAC, ADCK5, UTP20,
MED15, ASGR1, CDCA8, OSGEPL1, SRSF11, USP31, MYNN, S100A14, CPEB4, ZBTB18, SRPK1, CCNC, PFKFB1, COX16, EIF1AD, ERCC8, CUEDC1, TAF9, DPF1, SLC7A7, FEM1A, EEF1AKMT2, STK17A, ENTPD4, PODXL2,
FAM193B, RCC1L, TNNI2, IER2, ALKBH3, VEZF1, YWHAE, PSMG1, RNF144A, ACTL6A, NOMO1, VWA8, ENPP3, ZSCAN32, ANTXR2, SNF8, EAF1, KPNA3, LYRM1, RPS13, RAD51D, AIMP2, DGCR8, CCDC66, FGF21
